Set: TG(20:1(11Z)/22:5(4Z,7Z,10Z,13Z,16Z)/20:2n6)
Species: Homo sapiens
Database: Harmonizome dataset HMDB Metabolites of Enzymes
Link: http://www.hmdb.ca/metabolites/HMDB50724
Set type: metabolite
Association: protein-metabolite associations by manual literature curation
Measurement: association by literature curation

Genes (34):
- CETP (cholesteryl ester transfer protein)
- MGLL (monoglyceride lipase)
- CEL (carboxyl ester lipase)
- PNPLA3 (patatin like domain 3, 1-acylglycerol-3-phosphate O-acyltransferase)
- P4HB (prolyl 4-hydroxylase subunit beta)
- MOGAT2 (monoacylglycerol O-acyltransferase 2)
- PLB1 (phospholipase B1)
- PNLIP (pancreatic lipase)
- APOA4 (apolipoprotein A4)
- MTTP (microsomal triglyceride transfer protein)
- APOE (apolipoprotein E)
- LIPC (lipase C, hepatic type)
- LIPA (lipase A, lysosomal acid type)
- CPT1A (carnitine palmitoyltransferase 1A)
- CD36 (CD36 molecule (CD36 blood group))
- PNLIPRP1 (pancreatic lipase related protein 1)
- CPT1B (carnitine palmitoyltransferase 1B)
- APOA1 (apolipoprotein A1)
- MOGAT3 (monoacylglycerol O-acyltransferase 3)
- PNPLA4 (patatin like domain 4, phospholipase and triacylglycerol lipase)
- DGAT2 (diacylglycerol O-acyltransferase 2)
- LIPE (lipase E, hormone sensitive type)
- PNLIPRP2 (pancreatic lipase related protein 2 (gene/pseudogene))
- CES1 (carboxylesterase 1)
- LIPG (lipase G, endothelial type)
- SLC27A1 (solute carrier family 27 member 1)
- CPT2 (carnitine palmitoyltransferase 2)
- MOGAT1 (monoacylglycerol O-acyltransferase 1)
- APOA5 (apolipoprotein A5)
- LPL (lipoprotein lipase)
- APOB (apolipoprotein B)
- APOC3 (apolipoprotein C3)
- LIPF (lipase F, gastric type)
- DGAT1 (diacylglycerol O-acyltransferase 1)
